# Clathrin-mediated endocytosis

Organism: Homo sapiens
Source: Harmonizome dataset CM4AI U2OS Cell Map Protein Localization Assemblies
Set type: biological term
Association: protein-biological term associations from integrated AP-MS interactions and IF imaging
Measurement: association by data aggregation

An endocytosis process that begins when material is taken up into clathrin-coated pits, which then pinch off to form clathrin-coated endocytic vesicles. (Gene Ontology, GO_0072583)

Genes (7):
AP1B1 EPS15L1 PICK1 DNM3 AP2A2 AP2A1 FCHSD2
